Organism: Mus musculus
Source: Mouse Genome Informatics, Mammalian Phenotype annotations of single-gene genotypes

Genes whose perturbation gives this phenotype (14):
- Axin1 (axin 1): Axin1<Fu-ki>/Axin1<+>
- Bmal1 (basic helix-loop-helix ARNT like 1): Bmal1<tm1Bra>/Bmal1<tm1Bra> PMID:15739187
- Chuk (conserved helix-loop-helix ubiquitous kinase): Chuk<tm1Mka>/Chuk<tm1Mka> PMID:10195896
- Gli3 (GLI-Kruppel family member GLI3): Gli3<Xt>/Gli3<Xt> PMID:6049666
- Hoxd10 (homeobox D10): Hoxd10<tm1Mrc>/Hoxd10<tm1Mrc> PMID:9409668
- Hoxd13 (homeobox D13): Hoxd13<tm1Ddu>/Hoxd13<tm1Ddu> PMID:8106170
- Hoxd9 (homeobox D9): Hoxd9<tm1Ipc>/Hoxd9<tm1Ipc> PMID:8625797; Hoxd9<tm1Ipc>/Hoxd9<+> PMID:8625797
- Mecom (MDS1 and EVI1 complex locus): Mecom<tm1Aspe>/Mecom<tm1Aspe> PMID:24316420
- Nacc1 (nucleus accumbens associated 1, BEN and BTB (POZ) domain containing): Nacc1<tm1.1Jlwa>/Nacc1<tm1.1Jlwa> PMID:23922682
- Nrarp (Notch-regulated ankyrin repeat protein): Nrarp<tm1Grid>/Nrarp<tm1Grid> PMID:21998026
- Psen1 (presenilin 1): Psen1<tm1Shn>/Psen1<tm1Shn> PMID:9160754
- Ror2 (receptor tyrosine kinase-like orphan receptor 2): Ror2<tm1Ymi>/Ror2<tm1Ymi> PMID:14745966
- Sulf2 (sulfatase 2): Sulf2<Gt(PST111)Byg>/Sulf2<Gt(PST111)Byg> PMID:18213582
- us (urogenital syndrome): us/us PMID:7906966

Phenotype: sacral vertebral fusion
the union of one or more sacral vertebrae into a single structure in species where this does not normally occur
Identifier: MP:0004622
Synonyms: fused sacral vertebrae; fusion of sacral vertebrae
Parent terms: is a abnormal sacral vertebrae morphology; is a vertebral fusion
